Organism: Mus musculus
Source: Gene Ontology annotations
Aspect: molecular function
Evidence codes: IBA biological aspect of ancestor; IDA direct assay; IEA electronic annotation; IPI physical interaction; ISO sequence orthology; ISS sequence or structural similarity

Genes annotated directly (14):
- Nek1 (NIMA (never in mitosis gene a)-related expressed kinase 1): enables, IDA PMID:28235073
- Ddit4 (DNA-damage-inducible transcript 4): enables, IDA PMID:18198340; IBA
- Ywhaq (tyrosine 3-monooxygenase/tryptophan 5-monooxygenase activation protein theta): enables, ISO; IEA
- Tsc2 (TSC complex subunit 2): enables, IDA PMID:18198340
- Tmcc3 (transmembrane and coiled coil domains 3): enables, IEA; ISO PMID:27697108
- Ksr1 (kinase suppressor of ras 1): enables, IPI with UniProtKB:P62258 PMID:10409742; ISO
- Zfp36 (zinc finger protein 36): enables, IDA PMID:20595389; ISS; IEA; ISO
- Synpo2 (synaptopodin 2): enables, IDA PMID:17923693
- Aanat (arylalkylamine N-acetyltransferase): enables, ISO; IEA
- Ripor2 (RHO family interacting cell polarization regulator 2): enables, ISS; ISO
- Rbm7 (RNA binding motif protein 7): enables, ISS; ISO
- Irs2 (insulin receptor substrate 2): enables, ISO; IEA
- Srpk2 (serine/arginine-rich protein specific kinase 2): enables, IDA PMID:19592491
- Prkce (protein kinase C, epsilon): enables, IPI with Ywhab PMID:18604201

Genes annotated directly: enables, ISO (25):
H2-Q6 H2-T23 H2-Q8 Kcnh1 Hspb6 Rptor Nfatc2 H2-Q7 Kif13b H2-M10.4 H2-M2 Arrb2 H2-M10.2 H2-Q4 H2-Q1 H2-M3 H2-Q10 Bad H2-K1 H2-D1 H2-M10.1 H2-L Trp53 Prkcz H2-Q2

Genes annotated directly: enables, ISS; IEA; ISO (7):
- Sik1 (salt inducible kinase 1)
- Pi4kb (phosphatidylinositol 4-kinase beta)
- Hdac7 (histone deacetylase 7)
- Ripor1 (RHO family interacting cell polarization regulator 1)
- Zfp36l1 (zinc finger protein 36, C3H type-like 1)
- Tbc1d22a (TBC1 domain family, member 22a)
- Ppp1r12a (protein phosphatase 1, regulatory subunit 12A)

Genes annotated directly: enables, IEA; ISO (7):
- Esr1 (estrogen receptor 1 (alpha))
- Klhl22 (kelch-like 22)
- Cftr (CF transmembrane conductance regulator)
- Akt1 (Akt serine/threonine kinase 1)
- Dab2ip (disabled 2 interacting protein)
- Foxk1 (forkhead box K1)
- Tbc1d22b (TBC1 domain family, member 22B)

GO term: 14-3-3 protein binding
Binding to a 14-3-3 protein. A 14-3-3 protein is any of a large family of approximately 30kDa acidic proteins which exist primarily as homo- and heterodimers within all eukaryotic cells, and have been implicated in the modulation of distinct biological processes by binding to specific phosphorylated sites on diverse target proteins, thereby forcing conformational changes or influencing interactions between their targets and other molecules. Each 14-3-3 protein sequence can be roughly divided into three sections: a divergent amino terminus, the conserved core region and a divergent carboxy-terminus. The conserved middle core region of the 14-3-3s encodes an amphipathic groove that forms the main functional domain, a cradle for interacting with client proteins.
Identifier: GO:0071889
Parent terms: is a protein binding
